Set: timp1
Species: Homo sapiens
Database: Harmonizome dataset GeneRIF Biological Term Annotations
Description: TIMP metallopeptidase inhibitor 1. This gene belongs to the TIMP gene family. The proteins encoded by this gene family are natural inhibitors of the matrix metalloproteinases (MMPs), a group of peptidases involved in degradation of the extracellular matrix. In addition to its inhibitory role against most of the known MMPs, the encoded protein is able to promote cell proliferation in a wide range of cell types, and may also have an anti-apoptotic function. Transcription of this gene is highly inducible in response to many cytokines and hormones. In addition, the expression from some but not all inactive X chromosomes suggests that this gene inactivation is polymorphic in human females. This gene is located within intron 6 of the synapsin I gene and is transcribed in the opposite direction. [provided by RefSeq, Jul 2008] (NCBI Entrez Gene Database, 7076)
Set type: biological term
Association: gene-biological term associations from literature-supported statements describing functions of genes
Measurement: association by literature curation

Genes (118):
IL10RA GDF15 HAS2 PPARG MAPK3 MIR29B1 LIF ESR1 CRP PTGER4 PTPN6 RUNX2 TGFB1 MIRLET7F1 PCSK6 MMP13 RETN IL9R ITGB3 INHBA MGAT5 COL3A1 TIMP1 HGF NGFR
TWIST1 RELA PLAU CD63 ELANE TIMP2 IL11 CCNL1 ELN IL1A BRAF REG3A ZBTB16 EGR1 MAPK14 ITGAV CA9 CXCL8 ITGB1 ALK TNFRSF1B STAT1 CCL5 CXCL5 KRAS
PLAUR SPHKAP RLN2 MMP2 TNFSF11 ICAM1 KRT10 TNC PGR RUNX3 MMP3 FASLG MMP10 TNFRSF11B SERPINA1 FN1 RECK FLT1 SDC1 AKT2 SIRT1 COL1A1 PRSS8 MMP14 PTEN
LOXL2 MMP11 FAS MMP7 MMP1 MAPK1 SKP2 CD82 MPO TLR8 FGF18 MMP8 PTGER2 IL6 CD44 IL1B S100B STAT3 CEACAM5 PTK2 AKT1 TGFA LCN2 SPP1 RUNX1
FURIN TNF GUCY1B1 VEGFA TIMP4 CEACAM1 IL15 ADIPOQ CXCL13 RLN1 MIA TIMP3 TNFSF10 MMP9 OSM NOS2 NME1 TNFAIP6
